Organism: Mus musculus
Source: TFLink, small-scale evidence

Targets (25):
- Pck1 (phosphoenolpyruvate carboxykinase 1, cytosolic): chromatin immunoprecipitation assay, inferred by curator [GTRD, TRRUST]; PMID 29087512, 22977252, 27924024
- Ar (androgen receptor): chromatin immunoprecipitation assay, inferred by curator [GTRD, TRRUST]; PMID 27924024, 29087512, 19417088
- Il2ra (interleukin 2 receptor, alpha chain): chromatin immunoprecipitation assay, inferred by curator [GTRD, TRRUST]; PMID 11278301, 27924024, 29087512, 10210776
- Pdk4 (pyruvate dehydrogenase kinase, isoenzyme 4): chromatin immunoprecipitation assay, inferred by curator [GTRD, TRRUST]; PMID 22698918, 29087512, 27924024
- Clnk (cytokine-dependent hematopoietic cell linker): chromatin immunoprecipitation assay, inferred by curator [GTRD, TRED, TRRUST]; PMID 15358227, 17202159, 29087512, 27924024
- Socs2 (suppressor of cytokine signaling 2): chromatin immunoprecipitation assay, inferred by curator [GTRD, TRRUST]; PMID 25088465, 29087512, 27924024
- Epor (erythropoietin receptor): inferred by curator [TRRUST]; PMID 29087512, 15730854
- Grb10 (growth factor receptor bound protein 10): chromatin immunoprecipitation assay, inferred by curator [GTRD, TRRUST]; PMID 29087512, 27924024, 16293640
- Socs3 (suppressor of cytokine signaling 3): chromatin immunoprecipitation assay, inferred by curator [GTRD, TRRUST]; PMID 17609438, 29087512, 27924024
- Prf1 (perforin 1 (pore forming protein)): chromatin immunoprecipitation assay, inferred by curator [GTRD, TRRUST]; PMID 29087512, 27924024, 20096607
- Nr3c1 (nuclear receptor subfamily 3, group C, member 1): inferred by curator [TRRUST]; PMID 29087512, 11435608
- Dpagt1 (dolichyl-phosphate N-acetylglucosaminephosphotransferase 1): chromatin immunoprecipitation assay, inferred by curator [GTRD, TRRUST]; PMID 12649593, 29087512, 27924024
- Bcl2l1 (BCL2-like 1): chromatin immunoprecipitation assay, inferred by curator [GTRD, TRRUST]; PMID 10428780, 10979976, 27924024, 15677477, 29087512
- Il9 (interleukin 9): chromatin immunoprecipitation assay, inferred by curator [GTRD, TRRUST]; PMID 24879792, 27924024, 23727894, 29087512, 23376058
- Csf2 (colony stimulating factor 2 (granulocyte-macrophage)): chromatin immunoprecipitation assay, inferred by curator [GTRD, TRRUST]; PMID 29087512, 27924024, 18945591
- Cops2 (COP9 signalosome subunit 2): chromatin immunoprecipitation assay, inferred by curator [GTRD, TRRUST]; PMID 14646587, 11604235, 12060651, 16973758, 18583090, 12954634 and 2 more
- Psap (prosaposin): chromatin immunoprecipitation assay, inferred by curator [GTRD, TRRUST]; PMID 29087512, 27924024, 16293640
- Il10 (interleukin 10): inferred by curator [TRRUST]; PMID 29087512, 23797738
- Csf3 (colony stimulating factor 3 (granulocyte)): chromatin immunoprecipitation assay, inferred by curator [GTRD, TRRUST]; PMID 29087512, 17710127, 27924024
- Csn1s1 (casein alpha s1): chromatin immunoprecipitation assay, inferred by curator [GTRD, TRRUST]; PMID 29087512, 27924024, 16293640
- Dpf3 (double PHD fingers 3): chromatin immunoprecipitation assay, inferred by curator [GTRD, TRRUST]; PMID 24155890, 29087512, 27924024
- Fam89b (family with sequence similarity 89, member B): chromatin immunoprecipitation assay, inferred by curator [GTRD, TRRUST]; PMID 10482620, 29087512, 27924024
- Sftpb (surfactant associated protein B): inferred by curator [TRRUST]; PMID 29087512, 21317380
- Cdkn2b (cyclin dependent kinase inhibitor 2B): chromatin immunoprecipitation assay, inferred by curator [GTRD, TRRUST]; PMID 29087512, 21038417, 27924024
- Csn2 (casein beta): chromatin immunoprecipitation assay, inferred by curator [GTRD, TRRUST]; PMID 14646587, 11604235, 12060651, 16973758, 18583090, 12954634 and 2 more

Transcription factor: Stat5a (signal transducer and activator of transcription 5A)
